Organism: Macaca mulatta
Source: Gene Ontology annotations
Aspect: cellular component
Evidence codes: IBA biological aspect of ancestor; IEA electronic annotation

Genes annotated directly (3):
- NRXN1 (neurexin 1): part of, IBA
- NRXN2 (neurexin 2): part of, IBA
- NRXN3 (neurexin 3): part of, IBA

Genes annotated directly: part of, IEA (6):
- CBLN2 (cerebellin 2 precursor)
- CBLN1 (cerebellin 1 precursor)
- LGI1 (leucine rich glioma inactivated 1)
- GRID1 (glutamate ionotropic receptor delta type subunit 1)
- ADAM23 (ADAM metallopeptidase domain 23)
- EGFLAM (EGF like, fibronectin type III and laminin G domains)

GO term: trans-synaptic protein complex
A protein complex that spans the synaptic cleft and has parts in both the pre- and post-synaptic membranes.
Identifier: GO:0098820
Parent terms: is a protein-containing complex
